GO term: female pregnancy
Species: Mus musculus
Database: Gene Ontology annotations
Description: The set of physiological processes that allow an embryo or foetus to develop within the body of a female animal. It covers the time from fertilization of a female ovum by a male spermatozoon until birth.
Identifier: GO:0007565
Synonyms: gestation
Parent terms: is a multi-organism reproductive process; is a multi-multicellular organism process
Child terms with annotated genes: embryo implantation (73); maternal process involved in female pregnancy (68); embryonic process involved in female pregnancy (10)
Aspect: biological process
Evidence codes: IBA biological aspect of ancestor; IDA direct assay; IEA electronic annotation; IGI genetic interaction; IMP mutant phenotype; ISO sequence orthology; ISS sequence or structural similarity; NAS non-traceable author statement; TAS traceable author statement

Genes annotated directly (25):
- Adra2a (adrenergic receptor, alpha 2a): involved in, ISO; IEA
- Adra2b (adrenergic receptor, alpha 2b): involved in, ISO
- Adra2c (adrenergic receptor, alpha 2c): involved in, ISO; IEA
- Comt (catechol-O-methyltransferase): involved in, ISO
- Corin (corin, serine peptidase): involved in, IMP PMID:22437503; IEA; ISO
- Crh (corticotropin releasing hormone): involved in, IEA; ISO
- Crhbp (corticotropin releasing hormone binding protein): involved in, ISS; IEA; ISO
- Cuzd1 (CUB and zona pellucida-like domains 1): involved in, NAS PMID:9480914
- Endou (endonuclease, polyU-specific): involved in, ISS; IEA
- Epn1 (epsin 1): acts upstream of or within, IGI with Epn2 PMID:19666558
- Fam170a (family with sequence similarity 170, member A): acts upstream of or within, IMP PMID:32588889
- H2-Q2 (histocompatibility 2, Q region locus 2): acts upstream of or within, IMP PMID:8283431
- Hpgd (hydroxyprostaglandin dehydrogenase 15 (NAD)): involved in, ISS; IBA; IEA; ISO
- Hsd11b2 (hydroxysteroid 11-beta dehydrogenase 2): acts upstream of or within, IMP PMID:23677469 | involved in, IEA
- Hspe1-rs1 (heat shock protein 1 (chaperonin 10), related sequence 1): acts upstream of or within, ISS PMID:11210183
- Igfbp5 (insulin-like growth factor binding protein 5): involved in, IMP PMID:15010534
- Lgals9 (lectin, galactose binding, soluble 9): involved in, IDA PMID:23242525
- Maged2 (MAGE family member D2): involved in, ISO
- Mir21a (microRNA 21a): acts upstream of or within, IDA PMID:18556655
- Nppa (natriuretic peptide type A): involved in, IMP PMID:22437503
- Psg17 (pregnancy specific beta-1-glycoprotein 17): acts upstream of or within, TAS PMID:11805154
- Stat5a (signal transducer and activator of transcription 5A): acts upstream of or within, IGI with Stat5b PMID:15471942 | involved in, IEA
- Stat5b (signal transducer and activator of transcription 5B): acts upstream of or within, IGI with Stat5a PMID:15471942; IMP PMID:15471942 | involved in, IEA
- Sult1e1 (sulfotransferase family 1E, member 1): acts upstream of or within, IMP PMID:15685171
- Thbd (thrombomodulin): acts upstream of or within, IMP PMID:7846065

Genes annotated directly: involved in, IEA (31):
Adipor2, Akr1c18, Cad, Capn2, Cfc1, Cldn4, Fos, Fosb, Gh, Ghsr, Gnrh1, Igfbp2, Il11ra1, Il11ra2, Itga2, Itga5, Lep, Mmp2, Nodal, Oxt, Pnoc, Rara, Slc19a1, Slc2a1, Slc38a1,
Slc38a2, Slc38a3, Sphk2, Tgfb1, Ucn, Uprt

Genes annotated directly: involved in, IBA (22):
- Prl2c2 (prolactin family 2, subfamily c, member 2)
- Prl3d2 (prolactin family 3, subfamily d, member 2)
- Prl4a1 (prolactin family 4, subfamily a, member 1)
- Prl2c3 (prolactin family 2, subfamily c, member 3)
- Prl2b1 (prolactin family 2, subfamily b, member 1)
- Prl7a2 (prolactin family 7, subfamily a, member 2)
- Prl8a9 (prolactin family8, subfamily a, member 9)
- Prl8a6 (prolactin family 8, subfamily a, member 6)
- Prl3c1 (prolactin family 3, subfamily c, member 1)
- Prl3d1 (prolactin family 3, subfamily d, member 1)
- Prl2c1 (Prolactin family 2, subfamily c, member 1)
- Prl5a1 (prolactin family 5, subfamily a, member 1)
- Prl (prolactin)
- Prl7d1 (prolactin family 7, subfamily d, member 1)
- Prl7c1 (prolactin family 7, subfamily c, member 1)
- Prl2a1 (prolactin family 2, subfamily a, member 1)
- Prl7a1 (prolactin family 7, subfamily a, member 1)
- Prl3b1 (prolactin family 3, subfamily b, member 1)
- Prl8a8 (prolactin family 8, subfamily a, member 81)
- Prl2c5 (prolactin family 2, subfamily c, member 5)
- Prl7b1 (prolactin family 7, subfamily b, member 1)
- Prl6a1 (prolactin family 6, subfamily a, member 1)

Further genes annotated to more specific terms (130):
Polr1b, Mapk1, Prnp, Fbln1, Sp1, Ar, Tcf23, Wnt4, Fkbp4, Cst3, Csmd1, Nr2f2, Mstn, Ppard, Abcg2, Vdr, Nlrp5, Prdm1, Cdh1, Reck, Zscan4b, Akt1, Parp2, Acod1, Ubtfl1,
Adcy7, Calca, Havcr2, Exoc1, Ptgis, Ctsb, Mtor, Npff, Smad3, Acsl4, Lif, Tppp3, Tmed2, Ptn, Ndrg3, Mirlet7c-2, Stc1, Ihh, Vmp1, Parp1, Pcsk5, Aplf, Rxrb, Med1, Prss28,
Cited2, Pgr, Mapk3, Trim28, Angpt2, Mst1, Smad2, Itgb3, Kiss1, Ctsl, Mmp9, Pla2g4a, Ace2, Pzp2, Lamb1, Prl8a2, Hsf1, Ash1l, Ldoc1, Mug1, Epor, Mirlet7c-1, Dazap1, Itgb4, Stc2,
Klf9, Ptgs2, Arid1a, Stx2, Tgfbr1, Fut7, Ooep, Emp2, Esr1, Ube2a, Ints1, Tead4, Prdm14, Epo, Mir26a-2, Rgs2, Prdx3, Prss29, Dedd, Ddr1, Tle6, Dcaf13, Junb, Mirlet7b, Ghrl,
Cbs, Bsg, H2-Q7, Gab3, Acvr2b, Ndp, Kpna6, A1cf, Errfi1, Mirlet7d, Rxra, Bmpr2, Mirlet7a-1, Ptger2, Sod1, Atr, Ccl2, Agrp, Ube2q1, Stox2, Grn, Mir26a-1, Ggn, Mirlet7a-2, Sp3,
Ptgfr, Hmx3, Mir143, Men1, Mir20a
